# Atrophy of testis

Organism: Homo sapiens
Source: DisGeNET, all sources
Class: Disease or Syndrome

Score 0.1 to 0.3 (13):
- AR (androgen receptor)
- BMP2 (bone morphogenetic protein 2)
- DMPK (DM1 protein kinase)
- FSHB (follicle stimulating hormone subunit beta)
- HFE (homeostatic iron regulator)
- HPRT1 (hypoxanthine phosphoribosyltransferase 1)
- ANOS1 (anosmin 1)
- POLG (DNA polymerase gamma, catalytic subunit)
- SMS (spermine synthase)
- TP53 (tumor protein p53)
- WFS1 (wolframin ER transmembrane glycoprotein)
- NHP2 (NHP2 ribonucleoprotein)
- TEX11 (testis expressed 11)

Score below 0.1, mostly text-mined (16):
E2F1 ALDH2 CASP3 CYP19A1 HIP1 HMMR IGF1 INPP5B CCL4 IRS2 CHST3 AKR1A1 PRDX4 ACBD3 NABP2 SPSB1

UMLS: C0156312
